Organism: Sus scrofa
Source: miEAA, miRBase Seed family mature

microRNAs (1):
- ssc-miR-224

microRNA set: AAGUCAC
